GO term: protein kinase activator activity
Species: Gallus gallus
Database: Gene Ontology annotations
Description: Binds to and increases the activity of a protein kinase, an enzyme which phosphorylates a protein.
Identifier: GO:0030295
Parent terms: is a kinase activator activity; is a protein kinase regulator activity
Child terms with annotated genes: protein tyrosine kinase activator activity (23); protein serine/threonine kinase activator activity (48)
Aspect: molecular function
Evidence codes: IBA biological aspect of ancestor; IEA electronic annotation; ISS sequence or structural similarity

Genes annotated directly (4):
- GPRC5B (G protein-coupled receptor class C group 5 member B): enables, IBA; IEA
- RGCC (regulator of cell cycle): enables, IBA; IEA
- STK11 (serine/threonine kinase 11): enables, IEA; IBA; ISS
- STRADA (STE20-related kinase adaptor alpha): enables, IEA; ISS

Genes annotated directly: enables, IBA (8):
- RPLP1 (ribosomal protein lateral stalk subunit P1)
- MOB3C (MOB kinase activator 3C)
- MOB3B (MOB kinase activator 3B)
- MOB1A (MOB kinase activator 1A)
- MOB2 (MOB kinase activator 2)
- GPRC5C (G protein-coupled receptor class C group 5 member C)
- MOB3A (MOB kinase activator 3A)
- GPRC5A (G protein-coupled receptor class C group 5 member A)

Genes annotated directly: enables, IEA (13):
- A0A8V0XAB0
- A0A8V0Z9W4
- CAB39 (calcium binding protein 39)
- INSR (insulin receptor)
- MAP2K1 (mitogen-activated protein kinase kinase 1)
- NCKAP1L (NCK associated protein 1 like)
- NEK9 (NIMA related kinase 9)
- PDE8A (phosphodiesterase 8A)
- PRKAG2 (protein kinase AMP-activated non-catalytic subunit gamma 2)
- RPTOR (regulatory associated protein of MTOR complex 1)
- TOM1L1 (target of myb1 like 1 membrane trafficking protein)
- WNK1 (WNK lysine deficient protein kinase 1)
- WNT11 (Wnt family member 11)

Further genes annotated to more specific terms (67):
A0A8V0XIK0, A0A8V0XW03, A0A8V0ZUU8, ABL1, AFAP1L2, AGRN, ALK, ALKAL2, ALS2, ANGPT4, AXIN1, CALM1, CCDC88A, CCND1, CCND3, CCNK, CCNT1, CCNT2, CD24, CDK5R1, CDK5R2, CKS1B, CKS2, DAB2IP, DBF4,
DBF4B, DELE, DGKQ, EGF, EGFR, ERBB3, ERCC6, EREG, ETAA1, FAM20A, FERMT2, GCN1, GHRL, GREM1, GRM5, HBEGF, IFT27, IGF2, MAP3K12, MAP3K13, MAPRE3, MLST8, MNAT1, MTCP1, NBN,
NGF, NRG1, PAK2, PARP16, PARP6, PARP8, RAD50, SAMD15, SAV1, SPRY2, STAP1, STRADB, TAB1, TF, TNKS1BP1, TOPBP1, TPX2
